Gene set: stimulating
Species: Homo sapiens
Database: Harmonizome dataset GeneRIF Biological Term Annotations
Set type: biological term
Association: gene-biological term associations from literature-supported statements describing functions of genes
Measurement: association by literature curation

Genes (443):
ABCA1, ABCB1, ABCC11, ABHD5, ABL1, ABL2, ACP3, ACSL3, ACSL5, ACVRL1, ADIPOQ, ADORA2A, ADRB2, AGT, AHCYL1, AHR, AKT1, ALDH1A1, AMH, ANG, ANP32A, ANXA1, APOA5, APOC1, APOE,
APP, AR, AREG, ARHGAP1, ARHGAP6, ARHGDIA, ARL6IP5, ATF2, ATF4, ATP6AP2, AXL, BAX, BIRC5, BLM, BMP2, BMP4, BSG, C3, C5, C5AR2, CA9, CALCA, CAMP, CASP3, CAT,
CCK, CCL2, CCL5, CCL8, CCN1, CCN4, CCN5, CCN6, CCND1, CCNT1, CCR1, CD14, CD19, CD28, CD4, CD5, CD82, CDK1, CDK6, CEBPB, CFTR, CGB3, CLEC2A, CNR2, CRHR1,
CRP, CSF1, CSF1R, CSF2, CSF2RA, CSF3, CSF3R, CSH2, CTNNB1, CX3CL1, CXCL10, CXCL11, CXCL12, CXCL8, CXCR3, CXCR4, CYB5A, CYP11A1, CYP17A1, DAPK3, DDX1, DEFB4A, DHCR24, DICER1, DNM1L,
DOCK3, DPP4, DRD2, EGFR, EIF3A, EIF4E, EIF5A, EIF5A2, ELF4, ENG, EP300, EPHB3, EPHB4, EPO, ERCC6, ESR1, F2, F2R, F3, FAS, FCGR2B, FCGR3A, FGF18, FGF2, FLT3,
FLT3LG, FN1, FOS, FOXJ1, FOXM1, FOXO3, FOXO4, FPR1, FSHR, GAS6, GAST, GCG, GDF2, GDF9, GH1, GHRL, GNAS, GNRH1, GNRH2, GPR68, GRN, GSK3B, GTF2H5, H3-4, HCRT,
HDAC3, HGF, HIF1A, HLA-B, HLA-DRB1, HLA-G, HMGCR, HNF1A, HOTAIR, HOXB13, HPSE, HSPA9, HSPE1, ICOS, ID1, IFI16, IFNL1, IGF1, IGF1R, IGFBP2, IGFBP3, IGFBP4, IGFBP5, IKZF1, IL10,
IL11, IL13, IL15, IL15RA, IL17A, IL1A, IL1B, IL2, IL21, IL25, IL27, IL2RA, IL3, IL32, IL4, IL5, IL6, INHBA, INS, INSL3, IRAK1, IRAK4, IRF3, ITGA3, ITGA6,
ITGB1, ITGB4, JUN, KCNA3, KCNH2, KCNJ1, KDM4A, KISS1, KITLG, KLRF2, KNG1, KRT18, LAMTOR5, LATS1, LATS2, LCN2, LEP, LEPR, LHX3, LIF, LIFR, LILRB1, LILRB4, LRP5, LYZ,
MAF, MAGEA3, MAOB, MAPK1, MAPK3, MAPK7, MAPK8, MAPKAP1, MBP, MC1R, MDM2, MDM4, MELTF, MEN1, MIR23A, MIR23B, MIR24-1, MIR24-2, MIR520B, MLN, MMP1, MMP13, MMP2, MMP3, MMP9,
MPO, MST1, MST1R, MTA1, MUC1, MYC, NCOR1, NCOR2, NCR3, NCR3LG1, NEIL1, NET1, NF1, NFATC2, NFE2L2, NFKB1, NODAL, NOS1, NOS2, NOS3, NOTCH1, NPHS1, NPM1, NR4A1, NR5A1,
NRDC, NT5E, OCRL, OLFM4, OSM, OSTF1, P2RX1, P2RY11, PARK7, PARP1, PAX8, PDE8B, PDGFB, PDGFC, PDGFD, PGR, PI4K2B, PIAS4, PIK3CA, PIM3, PLA2G10, PLA2G3, PLA2G7, PLAUR, PLCD1,
PLD2, PLG, PLXNB3, PNPLA2, POMC, POSTN, POT1, POU1F1, POU5F1, PPA1, PPARA, PPARD, PPARG, PPARGC1A, PPP1R13B, PPP1R13L, PRG4, PRKCA, PRKCD, PRKRA, PRKX, PRMT5, PROP1, PSAP, PSMC1,
PSMC5, PSRC1, PTEN, PTGER2, PTGS2, PTH, PTHLH, PTK2B, PTK6, PTN, PTP4A1, PTP4A2, PYY, RAC1, RAF1, RALGPS1, RAPGEF4, RASSF1, RBMXL2, RBMY1A1, RBP4, RELA, RHOA, RIPK3, RORA,
RPA1, S100A4, S100A7, S100B, S1PR1, SALL1, SCRIB, SDC1, SELE, SELP, SEMA3A, SERPINA1, SERPINB4, SERPINE1, SFRP1, SGK1, SGK2, SGK3, SH3RF1, SIGLEC1, SIRPB1, SIRT1, SIRT6, SLC10A2, SLC18A2,
SLC2A4, SLC30A1, SLC4A4, SLCO1B3, SLURP1, SMARCA4, SNAI2, SOD2, SOST, SP1, SPARC, SPI1, SPINK9, SPP1, SRC, SREBF1, SREBF2, SRSF9, SSB, STAT3, STAT6, STK39, STMN1, TAF3, TAL1,
TCEA2, TDG, TFCP2L1, TFPI, TGFA, TGFB1, TGFB2, TGFBI, TGFBR1, THBS1, THBS2, THBS4, TLE4, TLR9, TNF, TNFRSF11A, TNFRSF17, TNFRSF1B, TNFSF10, TNFSF11, TNS1, TOP1, TP53, TP53BP2, TRIM25,
TRIM32, TRPC3, TSHB, TSHR, TSPY1, UBE2D3, UBE3A, UBP1, USF1, VDR, VEGFA, VEGFD, WASF1, WASF2, WNK1, WRN, WWC1, ZNF350
